Organism: Mus musculus
Source: Mouse Genome Informatics, Mammalian Phenotype annotations of single-gene genotypes

Genes whose perturbation gives this phenotype (8):
- Igh (immunoglobulin heavy chain complex): Igh<tm1Leck>/Igh<+> PMID:19114667; Igh<tm2Cgn>/Igh<+> PMID:19114667
- Igkc (immunoglobulin kappa constant): Igkc<tm1Jkbv>/Igkc<tm1Jkbv> PMID:9687526
- Igkrs (immunoglobulin kappa chain recombining segment): Igkrs<tm1Nemz>/Igkrs<tm1Nemz> PMID:18261939
- Iglc1 (immunoglobulin lambda constant 1): Iglc1<tm2Ust>/Iglc1<+> PMID:11869685
- Nudcd3 (NudC domain containing 3): Nudcd3<em1(IMPC)Wtsi>/Nudcd3<em1(IMPC)Wtsi> PMID:38787962
- Polm (polymerase (DNA directed), mu): Polm<tm1Crey>/Polm<tm1Crey> PMID:16860755
- Prkdc (protein kinase, DNA activated, catalytic polypeptide): Prkdc<tm1Get>/Prkdc<tm1Get> PMID:9768755
- Tcf3 (transcription factor 3): Tcf3<tm3.1Cmu>/Tcf3<tm3.1Cmu> PMID:19752184; Tcf3<tm4.1Cmu>/Tcf3<tm4.1Cmu> PMID:19752184

Phenotype: abnormal immunoglobulin light chain V-J recombination
any anomaly in the process by which V and J gene segments of the immunoglobulin light chain are recombined
Identifier: MP:0008761
Synonyms: abnormal immunoglobulin light chain V-J joining; abnormal immunoglobulin light chain V-J rearrangement
Parent terms: is a abnormal immunoglobulin V(D)J recombination
